GO term: cellular response to iron(III) ion
Species: Rattus norvegicus
Database: Gene Ontology annotations
Description: Any process that results in a change in state or activity of a cell (in terms of movement, secretion, enzyme production, gene expression, etc.) as a result of an iron(III) ion stimulus.
Identifier: GO:0071283
Synonyms: cellular response to iron(III)
Parent terms: is a response to iron(III) ion; is a cellular response to iron ion
Aspect: biological process
Evidence codes: IDA direct assay; IEP expression pattern; ISO sequence orthology

Genes annotated directly (5):
- B2m (beta-2 microglobulin): acts upstream of or within, ISO
- Mmp9 (matrix metallopeptidase 9): involved in, IEP PMID:21683124
- Mmp1 (matrix metallopeptidase 1): involved in, IEP PMID:21683124
- Ireb2 (iron responsive element binding protein 2): involved in, IDA PMID:16135072; IEP PMID:17469137
- Ccnb1 (cyclin B1): involved in, IEP PMID:18254965
